Organism: Homo sapiens
Source: Gene Ontology annotations
Aspect: biological process
Evidence codes: IBA biological aspect of ancestor; IDA direct assay; IEA electronic annotation; ISS sequence or structural similarity

Genes annotated directly (2):
- MYOC (myocilin): involved in, ISS; IEA
- NRG1 (neuregulin 1): involved in, IDA PMID:8702723; IBA

Genes annotated directly: involved in, IEA (6):
ERBB2 ERBB3 MAP2K1 MAPK1 MAPK3 RAF1

GO term: ERBB2-ERBB3 signaling pathway
The series of molecular signals initiated by binding of a ligand to a ERBB3 receptor on the surface of a cell, followed by transmission of the signal by a heterodimeric complex of ERBB2 and ERBB3. ERBB2, which does not bind any known ligand, is activated through formation of a heterodimer with another ligand-activated ERBB family member such as ERBB3. ERBB3 also has impaired kinase activity and relies on ERBB2 for activation and signal transmission.
Identifier: GO:0038133
Synonyms: ERBB2-ERBB3 signalling pathway; HER2-HER3 signaling pathway
Parent terms: is a ERBB2 signaling pathway; is a ERBB3 signaling pathway
